Structure: SMBVR
Species: Caenorhabditis elegans
Database: Alliance of Genome Resources curated wild-type expression
Description: Ring motor neuron/interneuron, has a posteriorly direct ed process that runs sublaterally
Identifier: WBbt:0004973
Parent terms: is a SMB; is a head neuron; is a embryonic cell; part of ventral ganglion (ant)

Genes expressed here (38):
- lad-2 (Ig-like domain-containing protein;Neuroglian): (Nematoda Life Stage, in situ reporter) PMID:33378642
- sox-3 (Transcription factor sox-3): (Nematoda Life Stage, RNA in situ) PMID:26153233
- ceh-39 (Homeobox protein ceh-39): (L4 larva Ce, in situ reporter) PMID:32814896
- zfh-2 (Zinc Finger and Homeobox;Zinc finger homeobox protein 4;Zinc finger protein): (L4 larva Ce, expression assay) PMID:32814896
- ceh-48 (One cut domain family member): (L4 larva Ce, in situ reporter) PMID:32814896
- acr-2 (Acetylcholine receptor subunit beta-type acr-2): (Nematoda Life Stage, in situ reporter) PMID:33378642
- cog-1 (Homeobox domain-containing protein): (L4 larva Ce, in situ reporter) PMID:32814896
- ceh-41 (Homeobox domain-containing protein): (L4 larva Ce, in situ reporter) PMID:32814896
- unc-7 (Innexin;Innexin unc-7): (Nematoda Life Stage, in situ reporter) PMID:19621339
- ceh-74 (Homeobox domain-containing protein): (L4 larva Ce, in situ reporter) PMID:32814896
- ceh-100 (Homeobox domain-containing protein): (L4 larva Ce, expression assay) PMID:32814896
- efn-2 (Ephrin RBD domain-containing protein): (Nematoda Life Stage, in situ reporter) PMID:23979582
- lin-41 (Protein lin-41): (Nematoda Life Stage, expression assay) PMID:35622497
- ser-2 (G-protein coupled receptors family 1 profile domain-containing protein;Tyramine receptor Ser-2): (Nematoda Life Stage, in situ reporter) PMID:33378642
- ceh-89 (Homeodomain-only protein): (L4 larva Ce, expression assay) PMID:32814896
- unc-9 (Innexin;Innexin unc-9): (Nematoda Life Stage, in situ reporter) PMID:19621339
- glr-4 (GLutamate Receptor family (AMPA)): (Nematoda Life Stage, in situ reporter) PMID:33378642
- flp-12 (FMRF-Like Peptide): (Nematoda Life Stage, in situ reporter) PMID:15236235; (Nematoda Life Stage, in situ reporter) PMID:26305787; 1 more
- ceh-21 (Homeobox protein ceh-21): (L4 larva Ce, in situ reporter) PMID:32814896
- cho-1 (High-affinity choline transporter 1): (Nematoda Life Stage, in situ reporter) PMID:33378642; (Nematoda Life Stage, in situ reporter) PMID:26705699
- ceh-82 (Homeobox domain-containing protein): (L4 larva Ce, in situ reporter) PMID:32814896
- ceh-44 (Homeobox protein cut-like ceh-44): (L4 larva Ce, expression assay) PMID:32814896
- vab-8 (Kinesin-like protein vab-8): (Nematoda Life Stage, immunohistochemistry) PMID:9581759
- exc-7 (RRM domain-containing protein): (newly molted young adult hermaphrodite Ce, expression assay) PMID:32550450
- ceh-88 (Homeobox domain-containing protein): (L4 larva Ce, in situ reporter) PMID:32814896
- hecw-1 (E3 ubiquitin-protein ligase hecw-1): (Nematoda Life Stage, in situ reporter) PMID:24098140
- ceh-58 (Homeobox domain-containing protein): (L4 larva Ce, expression assay) PMID:32814896
- ceh-30 (Homeobox protein ceh-30): (L4 larva Ce, in situ reporter) PMID:32814896
- unc-8 (Degenerin unc-8): (Nematoda Life Stage, in situ reporter) PMID:33378642
- nlp-49 (Neuropeptide-Like Protein): (Nematoda Life Stage, in situ reporter) PMID:30201834
- odr-2 (Homolog of Odr-2 (Two);Protein quiver;Protein sleepless): (Nematoda Life Stage, in situ reporter) PMID:11139503
- lim-4 (LIM/homeobox protein lim-4): (larva Ce, in situ reporter) PMID:26305787; (Nematoda Life Stage, in situ reporter) PMID:33378642; 2 more
- unc-17 (Vesicular acetylcholine transporter unc-17): (Nematoda Life Stage, in situ reporter) PMID:26705699
- ceh-18 (Homeobox protein ceh-18;POU domain protein): (L4 larva Ce, in situ reporter) PMID:32814896
- ceh-38 (Homeobox protein ceh-38;One cut domain family member): (L4 larva Ce, in situ reporter) PMID:32814896
- vab-3 (Paired box protein 6 homolog): (L4 larva Ce, in situ reporter) PMID:32814896
- unc-42 (Homeobox protein unc-42): (Nematoda Life Stage, immunohistochemistry) PMID:10207148; (Nematoda Life Stage, in situ reporter) PMID:26705699
- ceh-24 (Homeobox protein ceh-24): (Nematoda Life Stage, in situ reporter) PMID:9425137; (Nematoda Life Stage, in situ reporter) PMID:28244369; 2 more
